Organism: Saccharomyces cerevisiae S288C
Source: Saccharomyces Genome Database phenotype annotations

Genes whose perturbation gives this phenotype (1):
- PUT2 (1-pyrroline-5-carboxylate dehydrogenase): null, classical genetics, 16.7 mM urea as a nitrogen source, supplemented with 300 mM  PMID:11532180

Phenotype: resistance to chemicals: decreased (proline)
Parent terms: is a resistance to chemicals: decreased
